# IRGQ

Organism: Homo sapiens
Source: miEAA, NPInter precursor

microRNAs (6):
- hsa-mir-122
- hsa-mir-148a
- hsa-mir-148b
- hsa-mir-150
- hsa-mir-4508
- hsa-mir-6807
